# Leukocyte, Undefined, Head And Neck Squamous Cell Carcinoma

Organism: Homo sapiens
Source: CellMarker 2.0
Tissue: Undefined
Condition: Head And Neck Squamous Cell Carcinoma

Marker genes (1):
- PTPRC (protein tyrosine phosphatase receptor type C): experiment (PMID 33240276)

Cell Ontology: CL:0000738
Papers: Microglia Diversity in Health and Multiple Sclerosis. Frontiers in immunology 2020 (PMID 33240276)
